Transcription factor: KDM6B (lysine demethylase 6B)
Species: Homo sapiens
Database: TransmiR v3, ChIP-seq

Level 1: binding at a predicted promoter (32):
- hsa-mir-6800
- hsa-mir-6724-3
- hsa-let-7f-1
- hsa-mir-1302-3
- hsa-mir-200c
- hsa-mir-1302-10
- hsa-mir-3128
- hsa-let-7a-1
- hsa-mir-8057
- hsa-mir-6799
- hsa-mir-8078
- hsa-mir-130b
- hsa-let-7d
- hsa-mir-4741
- hsa-mir-5088
- hsa-mir-6724-4
- hsa-mir-4477a
- hsa-mir-4289
- hsa-mir-4530
- hsa-mir-141
- hsa-mir-6883
- hsa-mir-4465
- hsa-mir-4435-1
- hsa-mir-3605
- hsa-mir-564
- hsa-mir-301b
- hsa-mir-6724-2
- hsa-mir-6859-2
- hsa-mir-340
- hsa-mir-6716
- hsa-mir-10396b
- hsa-mir-6762

Level 2: binding at a promoter supported by high-throughput data (41):
hsa-mir-1226 hsa-mir-1290 hsa-mir-1292 hsa-mir-1322 hsa-mir-1539 hsa-mir-1914 hsa-mir-3140 hsa-mir-3146 hsa-mir-3611 hsa-mir-4453 hsa-mir-4485 hsa-mir-4498 hsa-mir-4512 hsa-mir-4646 hsa-mir-4651 hsa-mir-4695 hsa-mir-4707 hsa-mir-4721 hsa-mir-4727 hsa-mir-4749 hsa-mir-4750 hsa-mir-4755 hsa-mir-4793 hsa-mir-555 hsa-mir-5695
hsa-mir-588 hsa-mir-6125 hsa-mir-647 hsa-mir-648 hsa-mir-6751 hsa-mir-6755 hsa-mir-6766 hsa-mir-6769a hsa-mir-6791 hsa-mir-6802 hsa-mir-6803 hsa-mir-6804 hsa-mir-6859-3 hsa-mir-6869 hsa-mir-7106 hsa-mir-762
